absent umbilical cord
Mus musculus, Mouse Genome Informatics, Mammalian Phenotype annotations of single-gene genotypes

absence of or failure to form the connective stalk between the fetus and the placenta

Identifier: MP:0012134
Synonyms: absent chorda umbilicalis; absent funiculus umbilicalis
Parent terms: is a abnormal umbilical cord morphology

Genes whose perturbation gives this phenotype (4):
- Cdnf (cerebral dopamine neurotrophic factor): Cdnf<tm1Uhb>/Cdnf<tm1Uhb> PMID:31783118
- Erf (Ets2 repressor factor): Erf<tm1Gmav>/Erf<tm1Gmav> PMID:17502352
- Smad1 (SMAD family member 1): Smad1<tm1Rob>/Smad1<tm1Rob> PMID:11566864
- Tbx4 (T-box 4): Tbx4<tm1Pa>/Tbx4<tm1Pa> PMID:12736212; Tbx4<tm1.1Pa>/Tbx4<tm1.1Pa> PMID:12736212
